Organism: Homo sapiens
Source: Enrichr library Azimuth 2023
Set type: marker genes of a cell type
Resource: https://azimuth.hubmapconsortium.org/

Genes (9):
ADH1B, AOC3, C7, CFD, GPC3, LUM, MYH10, RARRES2, SCN7A

Set: Lung v1-L2-Alveolar Fibroblast
